# Cytotoxic T cell, Esophagus, Esophageal adenocarcinoma

Organism: Homo sapiens
Source: CellMarker 2.0
Tissue: Esophagus
Condition: Esophageal adenocarcinoma

Marker genes (1):
- CD8A (CD8 subunit alpha): reported as CD8; experiment (PMID 33290281)

Cell Ontology: CL:0000910
Papers: Immune determinants of Barrett's progression to esophageal adenocarcinoma. JCI insight 2020 (PMID 33290281)
